Organism: Mus musculus
Source: Enrichr library MGI Mammalian Phenotype 2017
Set type: genes associated with a phenotype

Genes (24):
- Asl (argininosuccinate lyase)
- Ptgdr (prostaglandin D receptor)
- S100a1 (S100 calcium binding protein A1)
- Cth (cystathionine gamma lyase)
- Trpc4 (transient receptor potential cation channel, subfamily C, member 4)
- Prkg1 (protein kinase, cGMP-dependent, type I)
- Ramp1 (receptor (calcitonin) activity modifying protein 1)
- Ier3 (immediate early response 3)
- Irs2 (insulin receptor substrate 2)
- Rgs2 (regulator of G-protein signaling 2)
- Ptprm (protein tyrosine phosphatase receptor type M)
- Timp3 (tissue inhibitor of metalloproteinase 3)
- Smad6 (SMAD family member 6)
- Irs1 (insulin receptor substrate 1)
- Ednrb (endothelin receptor type B)
- Bmal1 (basic helix-loop-helix ARNT like 1)
- Kcnn4 (potassium intermediate/small conductance calcium-activated channel, subfamily N, member 4)
- Ptk2b (PTK2 protein tyrosine kinase 2 beta)
- Apoe (apolipoprotein E)
- Apex1 (apurinic/apyrimidinic endonuclease 1)
- Pecam1 (platelet/endothelial cell adhesion molecule 1)
- Chrm3 (cholinergic receptor, muscarinic 3, cardiac)
- P2ry6 (pyrimidinergic receptor P2Y, G-protein coupled, 6)
- Pdc (phosducin)

Set: MP:0005591 decreased vasodilation
